Organism: Mus musculus
Source: Alliance of Genome Resources disease annotations
Evidence codes: IEA electronic annotation

Associated genes (1):
- Tctn3 (tectonic family member 3): implicated via orthology, IEA based on TCTN3 (Hsa)

Disease: orofaciodigital syndrome IV
An orofaciodigital syndrome that is characterized by dysmorphic facies, the development of harmartomas of the tongue, polydactyly and limb dysplasia, has material basis in autosomal recessive inheritance of mutations in the TCTN3 gene.
Identifier: DOID:0060374
Synonyms: Baraitser-Burn syndrome; Mohr-Majewski Syndrome; OFD4; OFDS IV; OFD Syndrome, Baraitser-Burn Type; OFD syndrome with tibial defects
Parent terms: is a autosomal recessive disease; is a orofaciodigital syndrome
